GO term: interleukin-12-mediated signaling pathway
Species: Canis lupus familiaris
Database: Gene Ontology annotations
Description: The series of molecular signals initiated by interleukin-12 binding to its receptor on the surface of a target cell, and ending with the regulation of a downstream cellular process, e.g. transcription.
Identifier: GO:0035722
Synonyms: IL-12-mediated signaling pathway; interleukin-12-mediated signalling pathway
Parent terms: is a cytokine-mediated signaling pathway; part of cellular response to interleukin-12
Aspect: biological process
Evidence codes: IBA biological aspect of ancestor; IEA electronic annotation

Genes annotated directly (2):
- IL12A (interleukin 12A): involved in, IBA; IEA
- IL12B (interleukin 12B): involved in, IBA; IEA

Genes annotated directly: involved in, IEA (4):
- IL12RB1 (interleukin 12 receptor subunit beta 1)
- IL12RB2 (interleukin 12 receptor subunit beta 2)
- JAK2 (Janus kinase 2)
- STAT4 (signal transducer and activator of transcription 4)
